GO term: pseudouridine synthase activity
Species: Pseudomonas aeruginosa PAO1
Database: Gene Ontology annotations
Description: Catalysis of the reaction: a uridine in RNA = a pseudouridine in RNA. Conversion of uridine in an RNA molecule to pseudouridine by rotation of the C1'-N-1 glycosidic bond of uridine in RNA to a C1'-C5.
Identifier: GO:0009982
Parent terms: is a intramolecular transferase activity
Child terms with annotated genes: tRNA pseudouridine synthase activity (4); rRNA pseudouridine synthase activity (7)
Aspect: molecular function
Evidence codes: IBA biological aspect of ancestor; IEA electronic annotation

Genes annotated directly (3):
- PA1110 (hypothetical protein): enables, IEA
- PA3179 (ribosomal large subunit pseudouridine synthase B): enables, IEA
- truA (tRNA pseudouridine synthase A): enables, IEA

Genes annotated directly: enables, IEA; IBA (8):
rluA, PA2043, PA3626, PA3968, rluC, rluD, PA0733, truB
